Organism: Mus musculus
Source: miEAA, GO Annotations indirect mature

microRNAs (85):
- mmu-miR-155-3p
- mmu-miR-6380
- mmu-miR-466o-3p
- mmu-miR-344e-3p
- mmu-miR-466n-3p
- mmu-miR-17-5p
- mmu-miR-1187
- mmu-miR-196b-5p
- mmu-miR-1839-5p
- mmu-miR-759
- mmu-miR-466a-5p
- mmu-miR-142a-3p
- mmu-miR-466l-5p
- mmu-miR-297b-5p
- mmu-miR-24-3p
- mmu-miR-15a-5p
- mmu-miR-544-5p
- mmu-miR-26a-5p
- mmu-miR-1927
- mmu-miR-758-3p
- mmu-miR-466k
- mmu-miR-741-3p
- mmu-miR-34b-5p
- mmu-miR-450b-5p
- mmu-miR-196a-5p
- mmu-miR-185-5p
- mmu-miR-466m-3p
- mmu-miR-297c-5p
- mmu-miR-340-5p
- mmu-miR-362-5p
- mmu-miR-146a-3p
- mmu-miR-541-5p
- mmu-miR-466f-3p
- mmu-miR-128-3p
- mmu-miR-466g
- mmu-miR-362-3p
- mmu-miR-301b-3p
- mmu-miR-103-3p
- mmu-miR-290a-3p
- mmu-miR-466d-5p
- mmu-miR-137-3p
- mmu-miR-467f
- mmu-miR-5104
- mmu-miR-3473a
- mmu-miR-9-5p
- mmu-miR-674-5p
- mmu-miR-717
- mmu-miR-669f-3p
- mmu-miR-467a-5p
- mmu-miR-181a-5p
- mmu-miR-7b-5p
- mmu-miR-292a-3p
- mmu-miR-410-3p
- mmu-miR-146a-5p
- mmu-let-7b-5p
- mmu-miR-590-3p
- mmu-miR-466e-5p
- mmu-miR-344d-3p
- mmu-miR-190a-5p
- mmu-miR-218-5p
- mmu-miR-466i-5p
- mmu-miR-149-5p
- mmu-miR-30e-5p
- mmu-miR-3572-3p
- mmu-miR-129-5p
- mmu-miR-297a-5p
- mmu-miR-3097-3p
- mmu-miR-466p-5p
- mmu-miR-882
- mmu-miR-669c-3p
- mmu-miR-1983
- mmu-miR-378a-3p
- mmu-miR-136-5p
- mmu-miR-509-5p
- mmu-miR-412-3p
- mmu-miR-3473d
- mmu-miR-324-3p
- mmu-miR-223-3p
- mmu-miR-466i-3p
- mmu-miR-331-5p
- mmu-miR-1943-5p
- mmu-miR-466q
- mmu-miR-376c-3p
- mmu-miR-669n
- mmu-miR-329-3p

microRNA set: cellular response to heat (GO:0034605)
